Kinase: MYLK4 (myosin light chain kinase family member 4)
Species: Homo sapiens
Database: KEA3, HIPPIE library
Content: binding partners from HIPPIE

Interacting proteins (5):
- OGDH (oxoglutarate dehydrogenase)
- CDC37 (cell division cycle 37, HSP90 cochaperone)
- HSP90AB1 (heat shock protein 90 alpha family class B member 1)
- COPS5 (COP9 signalosome subunit 5)
- HSP90AA1 (heat shock protein 90 alpha family class A member 1)
